microRNA set: regulation of canonical Wnt signaling pathway involved in cardiac muscle cell fate commitment (GO:1901295)
Species: Homo sapiens
Database: miEAA, GO Annotations mature

microRNAs (1):
- hsa-miR-19b-3p
